microRNA set: SLC22A10
Species: Homo sapiens
Database: miEAA, NPInter mature

microRNAs (34):
- hsa-miR-1184
- hsa-miR-1276
- hsa-miR-130a-3p
- hsa-miR-130b-3p
- hsa-miR-141-3p
- hsa-miR-148a-3p
- hsa-miR-148b-3p
- hsa-miR-152-3p
- hsa-miR-16-2-3p
- hsa-miR-192-3p
- hsa-miR-195-3p
- hsa-miR-300
- hsa-miR-301a-3p
- hsa-miR-301b-3p
- hsa-miR-3147
- hsa-miR-3158-3p
- hsa-miR-3159
- hsa-miR-3167
- hsa-miR-3194-5p
- hsa-miR-323b-3p
- hsa-miR-338-3p
- hsa-miR-381-3p
- hsa-miR-4259
- hsa-miR-4277
- hsa-miR-4295
- hsa-miR-454-3p
- hsa-miR-516a-3p
- hsa-miR-516b-3p
- hsa-miR-548u
- hsa-miR-571
- hsa-miR-593-3p
- hsa-miR-641
- hsa-miR-647
- hsa-miR-98-5p
